# nuclear ubiquitin ligase complex (GO:0000152)

Organism: Caenorhabditis elegans
Source: WormEnrichr library GO Cellular Component AutoRIF
Set type: genes linked to the term through PubMed papers that mention both

Genes (55):
daf-2, daf-16, ubc-1, unc-29, ufd-2, cdc-25.2, fcd-2, chk-1, gsk-3, ubc-12, tiar-2, ubc-20, wee-1.3, fsn-1, skr-2, rbx-1, skp-1, lin-35, lig-4, wdr-23, skr-5, lrr-1, skr-1, lin-23, ubc-22,
cki-1, cul-2, zyg-11, chn-1, ubc-18, sel-10, eor-2, cyb-1, atl-1, hsf-1, rpy-1, kin-19, kel-8, cul-1, eor-1, ned-8, zif-1, lin-12, cul-3, fem-3, oma-1, tra-1, skn-1, egl-9, ddb-1,
cdk-1, mbk-2, cul-4, tra-2, rpn-10
